postsynaptic modulation of chemical synaptic transmission
Bos taurus, Gene Ontology annotations

Any process, acting in the postsynapse that results in modulation of chemical synaptic transmission.

Identifier: GO:0099170
Parent terms: is a modulation of chemical synaptic transmission
Child terms with annotated genes: regulation of translation at postsynapse, modulating synaptic transmission (1)
Aspect: biological process
Evidence codes: IEA electronic annotation

Genes annotated directly: involved in, IEA (12):
- INA (internexin neuronal intermediate filament protein alpha)
- TRIO (trio Rho guanine nucleotide exchange factor)
- NEFL (neurofilament light chain)
- IGF1 (insulin like growth factor 1)
- SYNPO (synaptopodin)
- RASGRF2 (Ras protein specific guanine nucleotide releasing factor 2)
- WNT5A (Wnt family member 5A)
- CHRM1 (cholinergic receptor muscarinic 1)
- CLMP (CXADR like membrane protein)
- DCC (DCC netrin 1 receptor)
- PRKACA (protein kinase cAMP-activated catalytic subunit alpha)
- SLC1A1 (solute carrier family 1 member 1)

Further genes annotated to more specific terms (1):
CYFIP1
